Organism: Mus musculus
Source: miEAA, NPInter mature

microRNAs (30):
- mmu-miR-761
- mmu-miR-495-3p
- mmu-miR-670-3p
- mmu-miR-433-3p
- mmu-miR-883b-3p
- mmu-miR-3470b
- mmu-miR-875-3p
- mmu-miR-653-5p
- mmu-miR-21a-3p
- mmu-miR-742-3p
- mmu-miR-7a-1-3p
- mmu-miR-877-3p
- mmu-miR-3475-3p
- mmu-miR-489-3p
- mmu-miR-883a-3p
- mmu-miR-425-3p
- mmu-miR-214-3p
- mmu-miR-878-3p
- mmu-miR-125a-3p
- mmu-miR-1953
- mmu-miR-1192
- mmu-miR-30c-2-3p
- mmu-miR-21c
- mmu-miR-1941-3p
- mmu-miR-191-3p
- mmu-miR-1936
- mmu-miR-203-3p
- mmu-miR-30c-1-3p
- mmu-miR-423-3p
- mmu-miR-217-5p

microRNA set: Pcbp2
